# hsa-miR-4768-3p

Organism: Homo sapiens
Source: Harmonizome dataset TargetScan Predicted Conserved microRNA Targets
Set type: microRNA
Association: target gene-microRNA associations predicted using conserved miRNA seed sequences
Measurement: association by computational motif search

Genes (322):
EIF4B, PGA5, FAM114A1, PGA3, LRFN5, CGGBP1, PCTP, DNMT3A, LAYN, RTCA, GPT2, STXBP5, CAMTA1, CBLN3, OR10J1, HGF, RPP30, NEK4, PWWP2A, DAAM1, NRG3, MOSMO, ZFAND3, TMEM196, KMT2E,
LHFPL5, COG5, ATP1B4, MIS18BP1, TLK2, MLLT1, ARNT, CCDC170, CLIP3, DACH1, PLP1, CD207, RSF1, LSMEM2, FBXL16, WIPF2, ADRA1B, FGD3, C1orf21, C3orf18, PFKFB2, CNOT1, MEF2C, RAP1A, SERP1,
MAPK14, LASP1, CDC42SE1, SLF2, NAV1, SMARCD1, CRACD, TTPAL, DUS1L, NAPA, GAP43, HEXIM1, FOXN2, ATP2B4, SMAP2, PRDM4, RP1L1, ASB10, SNX18, SOX13, ATXN7, THAP2, USP50, FAF2, ITGB3,
CADM3, CCL21, FBXW11, SLC6A4, UBE2N, ZBTB42, RAP1GDS1, COL5A3, PISD, RIMKLB, ALPL, FOXK1, FIGNL2, FLT1, LYSMD1, KPNB1, FKBP1A, AP3B1, NIPBL, TMEM237, PACSIN1, ABHD15, TTC39C, SRCIN1, PRR14L,
IPCEF1, MMP24, ZC3H4, CSF3, DENND2C, MMP3, DGKB, HYCC2, RARB, HMGB3, ACTR5, HSF5, IQCE, CHMP4C, PTBP2, ASB12, TAC4, STX3, PCYT1B, AP2B1, SEZ6L, RAB14, HABP4, MAZ, SCRN1,
PSMF1, NCOA2, LCT, CCAR2, GDNF, POU2F1, SLC17A7, HHLA1, UNC5B, RYBP, PPARA, ENTPD1, UGGT1, BRD3, SASH3, SH2D1B, DTX3, KCNN3, BICD2, ZSWIM6, TRIB3, SDC3, PPP1R8, TIGD5, HIF1AN,
PLA2G3, GMNC, RICTOR, FZD1, CREBL2, HTRA2, MAPRE2, CAMKV, PLCB3, FRMD4A, AZI2, BMP3, SRSF2, CPEB4, KLLN, VDR, SLC23A2, TPM4, TNS1, SCAMP5, LPCAT1, SEMA4F, MANF, RANBP2, NMNAT2,
SRF, SNX1, PRRG2, SRGAP3, CHIC2, CEP350, ZNF710, RBM8A, MYO18A, ACVR2B, LRATD1, ABCD2, PPP1R7, UHMK1, MTPN, SUN2, WDR33, KCNIP2, POU2F2, TRIM9, BCL7A, ZNF609, ARID2, FCRL5, RTL5,
SMG5, GPR137, NOVA1, TMEM33, PDE4D, PABPC1L2A, SLC24A4, PTPRT, KPNA6, ARHGEF12, TET3, GNS, ADISSP, KLF12, OLFML3, CDH24, ZBTB8A, MYOG, GDAP1L1, LHX6, BCORL1, FRAT1, SCN3B, FNDC5, KCNJ14,
GATAD2B, RUBCN, SZRD1, RAB5B, LRRC14, SOBP, SHANK3, RNF157, NYAP1, SF3A1, LYPLA2, ARK2C, PHLDA3, TP53INP2, TBC1D9B, NUCKS1, ARIH2, RGMB, MATCAP1, TCF4, MAFG, EFNB1, GPRIN1, PIGZ, TMEM242,
CCDC97, SLC8A3, ZMYM2, ZNF618, RUNX1, PTPN14, TMCC3, ZFTA, ARHGDIA, GDF11, ERC1, SBK1, FAM124A, PLAGL2, ACADSB, TK2, EGR3, STX1B, IFT70A, TMEM260, SETDB2, DEDD, COPS7B, PECAM1, NRIP1,
DPY19L3, YAF2, SF1, MRC2, PURB, ZNF282, ZC3H7B, SV2B, TSC1, ADGRL1, PLXNA2, TTC9, FZD3, ARHGAP19, FBXO33, DCX, SYNJ1, IMPDH1, STX11, GUCD1, PPP1R9A, KLHL29, CLCN4, FZD5, ANKRD52,
SPOCK2, HEYL, KDR, ARMH3, MIMS1, ANK1, IPO9, ARL3, RIMBP2, TANC2, DNAJB2, CBL, NXF1, PHC3, ZNF264, ADCY6, RSBN1, NUFIP2, ZNF275, TRAM2, HIPK2, MLEC

Link: http://www.targetscan.org/cgi-bin/targetscan/vert_70/targetscan.cgi?mirg=hsa-miR-4768-3p
